# chenodeoxycholate 7-alpha-dehydrogenase (NAD+) activity

Organism: Sus scrofa
Source: Gene Ontology annotations
Aspect: molecular function
Evidence codes: IEA electronic annotation

Catalysis of the reaction: chenodeoxycholate + NAD+ = 7-oxolithocholate + H+ + NADH.

Genes annotated directly (1):
- HSD17B10 (hydroxysteroid 17-beta dehydrogenase 10): enables, IEA

Identifier: GO:0106281
Parent terms: is a steroid dehydrogenase activity, acting on the CH-OH group of donors, NAD or NADP as acceptor
